microRNA set: regulation of alternative mRNA splicing, via spliceosome (GO:0000381)
Species: Mus musculus
Database: miEAA, GO Annotations indirect mature

microRNAs (131):
mmu-let-7b-5p mmu-miR-10a-5p mmu-miR-10b-5p mmu-miR-1195 mmu-miR-1197-3p mmu-miR-124-3p mmu-miR-126a-5p mmu-miR-129-1-3p mmu-miR-129-2-3p mmu-miR-129-5p mmu-miR-136-5p mmu-miR-149-5p mmu-miR-15a-5p mmu-miR-17-5p mmu-miR-181a-5p mmu-miR-182-5p mmu-miR-1843b-5p mmu-miR-1892 mmu-miR-1894-3p mmu-miR-190a-5p mmu-miR-1927 mmu-miR-1930-5p mmu-miR-1949 mmu-miR-1952 mmu-miR-1955-5p
mmu-miR-199b-3p mmu-miR-19b-3p mmu-miR-1b-5p mmu-miR-203-3p mmu-miR-204-5p mmu-miR-205-5p mmu-miR-20a-5p mmu-miR-211-5p mmu-miR-212-5p mmu-miR-223-3p mmu-miR-23a-3p mmu-miR-23b-3p mmu-miR-24-3p mmu-miR-26a-5p mmu-miR-26b-5p mmu-miR-290a-5p mmu-miR-292a-5p mmu-miR-297a-5p mmu-miR-297b-3p mmu-miR-298-5p mmu-miR-300-3p mmu-miR-301b-3p mmu-miR-302c-3p mmu-miR-3059-5p mmu-miR-3065-5p
mmu-miR-3087-3p mmu-miR-3089-5p mmu-miR-3097-3p mmu-miR-3098-3p mmu-miR-30e-5p mmu-miR-3103-3p mmu-miR-3106-5p mmu-miR-324-3p mmu-miR-329-3p mmu-miR-33-5p mmu-miR-339-5p mmu-miR-340-5p mmu-miR-342-3p mmu-miR-3470b mmu-miR-3473c mmu-miR-3473d mmu-miR-34b-5p mmu-miR-362-3p mmu-miR-362-5p mmu-miR-377-3p mmu-miR-3971 mmu-miR-425-5p mmu-miR-431-5p mmu-miR-432 mmu-miR-450b-5p
mmu-miR-452-3p mmu-miR-466a-3p mmu-miR-466b-3p mmu-miR-466c-3p mmu-miR-466d-3p mmu-miR-466e-3p mmu-miR-466f-3p mmu-miR-466l-3p mmu-miR-466m-3p mmu-miR-466n-3p mmu-miR-466o-3p mmu-miR-466p-3p mmu-miR-467f mmu-miR-467g mmu-miR-500-3p mmu-miR-501-3p mmu-miR-501-5p mmu-miR-509-5p mmu-miR-5098 mmu-miR-5101 mmu-miR-511-3p mmu-miR-5114 mmu-miR-5116 mmu-miR-5120 mmu-miR-5135
mmu-miR-539-5p mmu-miR-541-5p mmu-miR-544-5p mmu-miR-546 mmu-miR-582-5p mmu-miR-665-3p mmu-miR-669d-5p mmu-miR-669e-5p mmu-miR-669f-3p mmu-miR-669g mmu-miR-669m-3p mmu-miR-672-5p mmu-miR-674-5p mmu-miR-683 mmu-miR-691 mmu-miR-694 mmu-miR-697 mmu-miR-706 mmu-miR-709 mmu-miR-717 mmu-miR-743a-3p mmu-miR-743b-3p mmu-miR-758-3p mmu-miR-7b-5p mmu-miR-804
mmu-miR-871-5p mmu-miR-875-3p mmu-miR-875-5p mmu-miR-876-5p mmu-miR-883b-5p mmu-miR-9-5p
